# GCR2 (Gcr2p)

Organism: Saccharomyces cerevisiae
Source: TFLink, small- and large-scale evidence

Targets (1104):
AAC1, AAD4, AAH1, AAT1, ABP1, ABZ1, ACF4, ACH1, ACL4, ACO1, ADD66, ADE12, ADH1, ADH2, ADH4, ADH5, ADH6, ADR1, ADY2, AFT2, AGA2, AGE2, AGP1, AIM19, AIM25,
AIM3, AIM41, AIM46, ALB1, ALD2, ALD3, ALD4, ALD5, ALD6, ALF1, ALG12, ALG9, ALK1, ALO1, ALT1, ALT2, AME1, AMN1, AMS1, ANB1, APC9, APE1, APL6, APM3, AQR1,
AQY1, ARB1, ARC1, ARE1, ARE2, ARF1, ARG7, ARG8, ARG80, ARI1, ARL3, ARO2, ARO7, ARO9, ARP7, ARP9, ASC1, ASG7, ASK1, ASK10, ASN2, ASR1, AST2, ATC1, ATF1,
ATF2, ATG22, ATG26, ATG33, ATG38, ATG39, ATG41, ATO3, ATP1, ATP14, ATP16, ATP17, ATP18, ATP20, ATP4, ATP5, AVL9, AZR1, BDF2, BDH1, BFR1, BIR1, BLM10, BMH1, BNA1,
BNA2, BNA4, BNA5, BNA6, BOP2, BOP3, BPT1, BRN1, BRR2, BRX1, BTT1, BUD17, BUD2, BUD22, BUD28, BUD5, BUR6, CAF40, CAR2, CAT2, CAT8, CBF1, CDA1, CDC16, CDC19,
CDC27, CDC33, CDC40, CDC50, CDC6, CFD1, CFT1, CHA1, CIN5, CIT1, CIT2, CIT3, CKS1, CLD1, CNS1, COA6, COG6, COS10, COS111, COS12, COS3, COS4, COS8, COX12, COX13,
COX16, COX5A, COX5B, COX6, COX7, COX8, CPA1, CPR2, CPR8, CPS1, CRC1, CSL4, CSN9, CSR1, CST6, CTA1, CTF19, CTK1, CTR2, CTT1, CUP1-1, CUP1-2, CUZ1, CWH41, CYB2,
CYB5, CYC1, CYM1, CYT1, DAK1, DAK2, DAL1, DAL4, DAL5, DAL7, DAL80, DAP1, DAS1, DAT1, DBP2, DBP5, DBP6, DBP8, DDC1, DDI3, DDR2, DED81, DET1, DFG5, DGR2,
DIA3, DIC1, DIG1, DIM1, DIP2, DLD3, DLT1, DNF3, DPP1, DST1, DUR1, DUS1, DYN2, DYN3, EAF1, EAP1, EAR1, ECL1, ECM1, ECM12, ECM13, ECM15, ECM18, ECM25, ECM3,
ECM32, ECM7, EEB1, EFM2, EHT1, ELO1, ELO3, ELP4, ELP6, EMG1, EMI2, EMP70, ENB1, ENO1, ENO2, ENP2, ERB1, ERG25, ERG27, ERG28, ERG5, ERG6, ERG7, ERG8, ERO1,
ERP2, ERR1, ERR2, ERR3, ERT1, ERV14, ESF1, FAA2, FAA4, FAF1, FBA1, FBP1, FCY22, FDC1, FET4, FEX1, FEX2, FIT1, FIT2, FKS3, FLO10, FLO5, FMO1, FMP40, FMP41,
FMP48, FMS1, FOL1, FPR4, FRD1, FRE1, FRT2, FSH2, FUB1, FUI1, FUM1, FUN14, FUR4, FUS3, FZF1, FZO1, GAC1, GAD1, GAL3, GAL7, GAR1, GAS3, GAS4, GAT1, GCD1,
GCD11, GCR1, GCR2, GCS1, GCV1, GCV2, GCY1, GDH3, GDS1, GDT1, GEM1, GEP3, GET3, GFD2, GGA2, GIP1, GIT1, GLK1, GLO4, GLY1, GND1, GNP1, GNT1, GOR1, GPD1,
GPD2, GPI2, GPM1, GPM2, GPM3, GPN2, GPN3, GPP1, GPP2, GPT2, GPX1, GPX2, GRE3, GRX1, GRX4, GSC2, GSY2, GTO1, GTO3, GUA1, GUP2, GUT2, GYP6, HAP1, HAP2,
HAP3, HAP4, HAP5, HAS1, HCH1, HCR1, HES1, HFM1, HGH1, HHO1, HIP1, HIS1, HIS4, HMF1, HMO1, HMS1, HMX1, HOP1, HOR7, HPA2, HRI1, HRP1, HSC82, HSF1, HSL7,
HSP12, HSP26, HSP42, HSP78, HSP82, HTA1, HUR1, HXK1, HXK2, HXT1, HXT11, HXT12, HXT16, HXT17, HXT2, HXT3, HXT4, HXT5, HXT6, HXT7, ICE2, ICL2, ICS2, ICT1, ICY1,
IDH1, IDP2, IES2, IES5, IES6, IFH1, IFM1, IKI1, IKS1, ILV2, ILV3, ILV5, IMA1, IMD1, IMD2, IMD3, IMP4, INH1, INM1, INO1, IPI3, IPT1, IRC15, IRC18, IRC3,
IRC4, IRC7, IRR1, ISA1, ISF1, IST2, IZH2, IZH4, JID1, JIP4, JJJ3, KAP122, KAR2, KEL1, KEX2, KGD2, KIN3, KIN4, KKQ8, KRE29, KRE33, KTR2, LAM1, LAM5, LAP3,
LAS21, LCB1, LCL1, LDB16, LDB18, LEE1, LIA1, LOT6, LYS14, LYS21, LYS9, MAK5, MAL13, MAL33, MAS1, MAS2, MBF1, MBR1, MCA1, MCH4, MCH5, MCK1, MCM10, MDH1, MDH2,
MDL2, MDM38, MED7, MEF1, MEF2, MET1, MET12, MET14, MET2, MET22, MET28, MET32, MET5, MET6, MET8, MGA1, MGE1, MIF2, MIG1, MIG2, MIH1, MIP6, MIX14, MMP1, MMS21,
MND1, MNN5, MNN9, MOT3, MPD2, MPE1, MRH1, MRK1, MRM1, MRPL3, MRPL50, MRPS18, MRT4, MRX10, MRX9, MSA1, MSA2, MSH3, MSH5, MSN2, MSN4, MSO1, MSS116, MSS51, MTD1,
MTF1, MTH1, MTR2, MTR4, MTW1, MUM3, MUP1, MXR1, MYO3, MYO4, NAP1, NAR1, NAT2, NCA3, NCE103, NCS2, NDE1, NDI1, NDJ1, NDT80, NEW1, NMA111, NMD3, NMD4, NMT1,
NNF2, NNT1, NOC2, NOG1, NOP1, NOP2, NOP53, NOP56, NOP58, NOP7, NPR2, NRD1, NRG1, NRT1, NSA1, NSG1, NSR1, NTG2, NTH1, NUC1, NUP120, NUP42, NUS1, OCA4, ODC2,
OLI1, OPT1, OSW1, OSW2, OSW7, OXP1, OYE2, PAB1, PAM18, PAN1, PAU13, PAU14, PAU17, PAU18, PAU3, PAU4, PAU7, PAU8, PBP4, PCL1, PCL10, PCL5, PCL8, PCL9, PCS60,
PDC1, PDC5, PDE2, PDR11, PDX1, PEP7, PET111, PET122, PET123, PEX25, PEX27, PEX29, PFF1, PFK1, PFK2, PFK26, PGA3, PGI1, PGK1, PGM2, PHB2, PHD1, PHM6, PHO11, PHO12,
PHO2, PHO3, PHO5, PHO89, PHR1, PIC2, PIR3, PLB1, PLB2, PLC1, PMA2, PMT3, PNC1, PNS1, POL4, POM152, POM33, POT1, PPH21, PPQ1, PRE1, PRE10, PRE5, PRE6, PRI2,
PRM10, PRM15, PRM2, PRM4, PRM8, PRM9, PRO1, PRO2, PRP21, PRP22, PRP3, PRP46, PRS1, PRT1, PRY1, PST1, PTK1, PTK2, PTR2, PTR3, PUF3, PUN1, PUS9, PUT1, PUT4,
PWP1, PWP2, PYC1, QCR10, QCR6, QCR7, QCR8, QCR9, QDR2, RAD17, RAD23, RAD34, RAD5, RAD7, RAS2, RBA50, RBG1, RBG2, RCF2, RCL1, RCM1, RCR2, RCY1, RDL1, RED1,
RER2, RFC1, RFC3, RFC5, RFU1, RGI1, RGM1, RGS2, RHO3, RIB4, RIX7, RKI1, RKM3, RLI1, RLM1, RLP7, RMD1, RNA1, ROD1, ROG3, ROM1, RPA135, RPA34, RPA43, RPA49,
RPC17, RPC37, RPF2, RPI1, RPL10, RPL11B, RPL12A, RPL13A, RPL13B, RPL15A, RPL15B, RPL16A, RPL16B, RPL17A, RPL17B, RPL18B, RPL19B, RPL1A, RPL1B, RPL20A, RPL20B, RPL21A, RPL21B, RPL23A, RPL23B,
RPL26A, RPL26B, RPL28, RPL2B, RPL3, RPL30, RPL31A, RPL32, RPL33A, RPL33B, RPL34A, RPL36A, RPL36B, RPL38, RPL4B, RPL5, RPL6A, RPL6B, RPL7A, RPL7B, RPL8A, RPL8B, RPL9A, RPL9B, RPM2,
RPN10, RPN11, RPN13, RPN14, RPN7, RPN8, RPO31, RPP0, RPP1A, RPS0A, RPS11B, RPS16B, RPS18B, RPS19A, RPS1A, RPS1B, RPS2, RPS20, RPS21A, RPS23B, RPS27A, RPS28B, RPS3, RPS4A, RPS4B,
RPS5, RPS6A, RPS6B, RPS7B, RPS9A, RPS9B, RRB1, RRI2, RRP14, RRP3, RRP45, RRP5, RRP7, RSA4, RSM28, RSN1, RTS3, RTT10, RTT107, RUP1, RXT3, SAC6, SAM4, SBP1, SCC4,
SCJ1, SCM4, SCO2, SCS22, SCS7, SCW10, SCY1, SDH1, SDH2, SDH3, SDH4, SDL1, SEA4, SEC1, SEC16, SEC63, SEG2, SEO1, SET6, SFA1, SFG1, SFH1, SFK1, SFL1, SFM1,
SGS1, SHE1, SHP1, SHU1, SIA1, SIF2, SIL1, SIP4, SIS1, SKG1, SKN1, SKS1, SLC1, SLG1, SLH1, SLM1, SLM5, SLX8, SMC1, SMD1, SMK1, SMM1, SMT3, SNA3, SNO3,
SNQ2, SNU56, SNZ2, SNZ3, SOK2, SOL1, SOL4, SOR1, SPE1, SPE2, SPE3, SPG1, SPI1, SPL2, SPO1, SPO11, SPO12, SPO13, SPO21, SPO22, SPO77, SPS22, SPS4, SPT21, SPT5,
SPT8, SQT1, SRB2, SRD1, SRL2, SRL3, SRO77, SRP72, SRX1, SRY1, SSA2, SSB1, SSC1, SSE2, SSH1, SSM4, SSN2, SSN3, SSP1, SSP2, SST2, SSU1, STB5, STE3, STP22,
STP4, SUI2, SUL1, SUN4, SUP45, SUR1, SUT2, SVF1, SVL3, SVP26, SWC3, SWD1, SWI1, SXM1, SYM1, SYS1, TAF14, TAF2, TAH11, TAH18, TAL1, TAT1, TCA17, TCB2, TDA1,
TDA10, TDA4, TDA6, TDA8, TDH1, TDH2, TDH3, TDP1, TEC1, TEL1, TEP1, TFS1, TGS1, THI13, THI2, THI4, THI73, TIF34, TIF5, TIM11, TIM21, TIM44, TIM50, TIP1, TIP20,
TIP41, TIR3, TKL1, TKL2, TMA20, TMA46, TMN2, TMS1, TMT1, TNA1, TOF2, TOM1, TOM40, TOS4, TOS6, TPI1, TPN1, TPO2, TPO3, TPS1, TPS2, TRM1, TRM11, TRM112, TRM2,
TRM44, TRM732, TRM9, TRP4, TRX1, TRX2, TSA1, TSC10, TSR4, TUB1, TUB3, TY1A-DR3, TY1A-GR2, TY1A-OL, TY1A-PL, TY1B-LR1, TY2A-C, TY2A-DR1, TY2A-DR2, TY2A-DR3, TY2A-F, TY2A-GR2, TY2A-LR1, TY2A-OR1, TY2A-OR2,
TYE7, UBC8, UBP8, UGA1, UGA2, UME6, UNG1, UPS2, URA10, URA8, URB2, URH1, URK1, USB1, UTP13, UTP15, UTP21, UTP23, VAC17, VFA1, VHR1, VHS3, VHT1, VIK1, VMA21,
VMA6, VMS1, VPS1, VPS30, VPS54, VPS55, VPS63, VPS8, VRG4, VTA1, VTS1, WAR1, WHI2, WRS1, WSC3, WSC4, WTM1, WTM2, XDJ1, XRS2, XYL2, YAF9, YAK1, YAP6, YCT1,
YDJ1, YEF1, YET2, YGK3, YGP1, YHK8, YIG1, YMD8, YNG2, YNK1, YPC1, YPR1, YPS3, YPS6, YPT6, YRA2, YRB1, YRO2, YSW1, YTM1, YUR1, YVH1, ZEO1, ZIP1, ZPR1,
ZPS1, ZRT1, ZUO1, ZWF1
